CA2
Homo sapiens, Harmonizome dataset Pathway Commons Protein-Protein Interactions

carbonic anhydrase II. The protein encoded by this gene is one of several isozymes of carbonic anhydrase, which catalyzes reversible hydration of carbon dioxide. Defects in this enzyme are associated with osteopetrosis and renal tubular acidosis. Two transcript variants encoding different isoforms have been found for this gene. [provided by RefSeq, Jun 2014] (NCBI Entrez Gene Database, 760)

Link: http://www.ncbi.nlm.nih.gov/gene/760
Set type: interacting protein
Association: protein-protein associations from low-throughput or high-throughput protein-protein interaction data
Measurement: association by data aggregation

Genes (119):
MAD1L1 PPP1R12A MISP CCNA2 CCNB1 TRIM29 CCNB2 ANAPC2 TJP1 CCNO CDKN1C MRPS31 MRPS34 LRRC47 GDI2 PPP1CA KPNA3 SLC9A1 HERC2 DYNC1H1 PPIA ACTR3 SLC4A4 SPRR2E EFTUD2
SPECC1 CPS1 BMS1 ANAPC1 CDKN1B CDC27 GNB4 AHCYL1 MRPS35 PGK1 CDK5 MRPS21 SKP2 SPRR2B HSPD1 SPTBN2 PDLIM7 CDK17 CA9 YTHDC2 CORO1C NSUN2 GNB2 TEX10 HNRNPA1
PLRG1 CDC25C SNRNP40 DDX5 RAD50 NONO PKMYT1 USP42 SLC26A6 CDK1 HNRNPA1L2 PRPF8 PKM KIF24 CPNE3 BSG ARF4 SRRM2 SERPINB5 SLC4A8 FECH PPL ANXA4 DISP3 HNRNPU
SSBP1 SLC4A2 GNB1 WEE1 EIF4A1 PALM2AKAP2 ANKZF1 ANAPC4 MRPS26 TYMP SPRR2A RIOX1 MRPS14 UBC DIMT1 TMOD3 IQGAP1 CKS2 WDR18 ANXA8 IDE PCNA AMOT SKP1 ANAPC7
DYNLL1 CDC23 CKS1B PHGDH CUL4A GNAI2 AAR2 SVIL CAPZA2 ANXA8L1 CUL1 FOLR1 ESPL1 RANBP9 EZR NEXN SLC4A1 SNRNP200 SLC4A3
